# protein localization to chromosome, centromeric region

Organism: Homo sapiens
Source: Harmonizome dataset GO Biological Process Annotations
Set type: biological process
Association: gene-biological process associations from curated gene annotations
Measurement: association by literature curation

Any process in which a protein is transported to, or maintained at, the centromeric region of a chromosome. (Gene Ontology, GO_0071459)

Genes (12):
AURKB BUB1B CDK1 CENPA CHAMP1 HASPIN KNL1 MTBP RB1 RCC2 SPDL1 ZW10

Link: http://amigo.geneontology.org/amigo/term/GO:0071459
